# Clc endolysosomal chloride/proton antiporters (CLC-EX)

Organism: Drosophila melanogaster
Source: FlyBase gene groups

Members (2):
- ClC-b (Chloride channel-b)
- ClC-c (Chloride channel-c)

Identifier: FBgg0002032
Parent terms: subgroup of Transmembrane carrier proteins (SLC)
